Organism: Xenopus laevis
Source: Alliance of Genome Resources disease annotations
Evidence codes: IEA electronic annotation

Associated genes (2):
- oat.L (ornithine aminotransferase L homeolog): implicated via orthology, IEA based on OAT (Hsa)
- oat.S (ornithine aminotransferase S homeolog): implicated via orthology, IEA based on OAT (Hsa)

Disease: gyrate atrophy
Progressive, autosomal recessive, diffuse atrophy of the choroid, pigment epithelium, and sensory retina that begins in childhood.
Identifier: DOID:1415
Synonyms: GACR; gyrate atrophy of choroid and retina; Gyrate Atrophy of Choroid and Retina with Pyridoxine-Responsive Ornithinemia; gyrate atrophy of the choroid and/or retina; Gyrate Atrophy of the Choroid and Retina; gyrate atrophy of the retina
Parent terms: is a choroid disease; is a Hereditary Eye Diseases
